Disease: Adenocarcinoma of the prostate metastatic
Species: Homo sapiens
Database: DisGeNET, all sources
UMLS: C0862636
Class: Neoplastic Process

Score below 0.1, mostly text-mined (11):
- KLK3 (kallikrein related peptidase 3)
- FOLH1 (folate hydrolase 1)
- AR (androgen receptor)
- MAP3K8 (mitogen-activated protein kinase kinase kinase 8)
- DPYSL3 (dihydropyrimidinase like 3)
- IL6 (interleukin 6)
- PSAP (prosaposin)
- SULT1E1 (sulfotransferase family 1E member 1)
- TP53 (tumor protein p53)
- SMUG1 (single-strand-selective monofunctional uracil-DNA glycosylase 1)
- RTEL1 (regulator of telomere elongation helicase 1)
